# PMC9314400-41467 2022 31950 MOESM17 ESM.xlsx-C2EC non-DM DEGs-Unnamed 0 DMPK

Organism: Homo sapiens
Source: Enrichr library Rummagene kinases
Set type: gene sets mined from supplementary tables of open-access papers
Resource: https://rummagene.com/

Genes (518):
MT1X, RASGRP2, CYBA, SH3BGRL, PRSS23, NDUFA6, FAM114A1, PPP1R14A, SRSF3, DLX5, CDKN1A, CCN2, IGFBP6, SCARA3, DSTN, RSL1D1, COL8A1, RTL8C, PYGB, CRIM1, ILK, MPC2, HSPA8, S100A10, COMP,
STEAP4, ATP5F1C, CKB, EGR1, H4C2, ID4, NFKBIA, RGS5, LY6E, IER5L, LDB3, PTGR1, MNDA, UBA52, P2RX1, PTGIS, MYOC, DYM, ITGA1, MRPS16, CHCHD10, TBX2, H4C16, TGFBI, UQCRC1,
MRPS6, FRZB, TAGLN, NRP1, ATP5MC3, LIMS1, MZT2A, FKBP4, SYNM, ACAA2, PDLIM7, SRRM2, MYL9, CYCS, CPM, NOTCH3, TTC3, UACA, EMP2, EPHA3, TIMMDC1, RTN1, SLMAP, BORCS7, IDH2,
PPP3CB, CAMK2N1, CSGALNACT1, NPTN, ACTB, NR1H2, PHYH, S100A13, GADD45G, PKIG, AFF1, NDUFV2, A2M, ADAMTS1, PPP1R1A, TMEM106C, PTN, CEBPD, RBPMS2, MAGED2, PLPP3, H4C9, PSAP, CCL19, B2M,
WSB1, SYNE2, NTRK2, ITGA8, CRELD1, ANGPT2, GPX3, PCBD1, RHEB, UBXN1, NME4, COL6A2, RAB34, TGM2, MRPL23, LUM, SIVA1, MAP1B, DDIT4, CPQ, JAM3, EIF3B, NCOA1, BTG2, HADHB,
LYPLAL1, CAVIN2, CCDC71L, CAT, TUBA1A, TSC22D3, GAPDH, TNFSF12, CCDC3, COX5A, YPEL3, CORO1B, MYLK, AOC3, CABIN1, SLIT3, ITIH5, H4C13, ITM2C, PDE5A, TXNIP, JUN, ACAT1, SMOC1, CD151,
JUNB, IFITM3, RAMP1, EDIL3, PTGDS, RHOB, CNN3, CKMT2, TOMM7, EDNRA, PTEN, CAPG, EMILIN1, UQCR10, ACAN, CCN1, ZFP36, ID1, PPDPF, CPED1, SPARCL1, IFITM2, NFIL3, ID2, SCOC,
MDK, CCN5, NCAM1, TNC, CDK2AP2, BST2, CETN2, CCND1, DCN, SMTN, TIPARP, GIGYF2, ATP5F1B, PRMT1, H4C3, PLA2G2C, TNFAIP8, COX6B1, FZD7, CLU, ZBTB16, TMEM176A, MRAP2, RASD1, H4C8,
COX7B, PITX1, ANO1, ACADVL, TMEM35A, COL18A1, FBL, BEX4, ALDH2, PYHIN1, H4C6, RAD23A, FILIP1, CDK6, WASHC3, ID3, TNFSF12-TNFSF13, NDUFB3, TPM2, H4C5, ATP5MK, DNAJB9, PHF5A, ADCY5, HSPA1B,
TMEM123, ITGB1, HAND2, OLFML3, COL1A1, IL1R1, FST, SLITRK4, FBLIM1, SERPINF1, PGAM4, ECH1, DPP7, PDK4, FAU, ACTG2, CTXN1, B3GALNT2, HSPB6, PLPP1, CFL2, APOD, GGT5, UXT, MPDZ,
RASL12, KCNMB1, NR4A1, GPI, PDLIM3, SPATS2L, SPTBN1, LRRC17, ODC1, WFDC1, COPS8, PPP1R12B, HSPA5, LTBP4, FLNC, PKM, PFDN5, CTSL, ACTC1, DNAJA1, TPPP3, IGFBP2, CA3, CPXM2, SLC7A2,
HSPB8, C1QTNF2, MGLL, KLF9, CASQ2, MGP, COL4A1, RNPC3, ANTXR2, CHRDL2, FBLN7, HSPG2, LDOC1, ANXA1, FILIP1L, PYCARD, PGAM2, PLOD1, SELENBP1, S100A11, CES1P1, CCDC80, SLC25A5, AHNAK, GSTM5,
S100A4, IDS, H4C1, SPON2, SOCS3, RTL8B, GNA11, NPDC1, DICER1, B4GAT1, DENND2B, MARVELD1, TSPAN3, GSTM1, RCAN2, GUCY1A1, NSMF, FLNA, FUS, HNRNPDL, CYBRD1, VWA1, BCAM, NPM1, ANGPT1,
TMEM181, DES, ADH5, PNCK, CFH, MT2A, EEF1B2, SQSTM1, NHERF2, H4C4, HSD17B12, RERGL, CTDSPL, TSC22D1, S100A6, LAP3, TPT1, MDH1, SUPT16H, CCZ1B, HSPB1, SOST, MYL11, RAB4A, CTSV,
IGFBP5, SNCG, PGM5, CLSTN2, H4C11, DEPP1, MSRB3, DPT, SYPL1, NAP1L1, CLIC5, TPM1, ZFP36L1, ATP5PF, QKI, CPE, KCNA5, GAS1, ELP5, GSTP1, SORBS2, FSTL1, CNN1, PRRX2, ANKRD35,
DUSP1, DPYSL2, GLUL, RARRES2, TRDN, FGF7, EIF4H, GADD45A, CHMP5, LAPTM4A, SF1, NOP53, TAGLN2, FAM234A, CD81, HACD1, TMSB4X, MAOB, GLS, CES1, SMOC2, CITED2, NR2F2, APOE, CEBPB,
CCZ1, FKBP5, ATF3, CSRP1, MFAP5, ZC3H13, TPT1P8, FOS, H4C12, IGF1, PRKCB, BCL6, EEF1D, SLC12A2, PBXIP1, DOK5, TSPAN4, SLC25A4, RGS2, MFF, PI15, ZEB2, NOL3, FBXW5, MXRA7,
MZT2B, BSG, FHL5, TOB1, MCAM, FGF10, TCF7L1, UAP1, TMEM176B, ATP5PB, VASN, IGFBP3, PTP4A3, ACTN1, COL4A2, HP1BP3, SIRAL2, NEXN, CD63, RACK1, EMP3, APOC1, FZD3, PNRC1, PCP4,
PLA2G2A, CAMK2G, ALKAL2, UTRN, KLF2, NCOA6, PGF, LGALS3, ITM2B, UBE2V2, EIF3G, TNRC6A, SRSF8, TPGS1, RRAD, MYH10, PFN1, GPBP1L1, ALDOA, FDFT1, EFR3A, NDUFB9, PGAM1, ATP6AP2, CPNE3,
EPS8, TM4SF1, UQCRC2, HLA-DRA, ZFHX4, IGFBP7, CYP1B1, CSDC2, PRRX1, INMT, CYFIP2, UBC, MINDY2, RTL8A, PGM1, TJP2, H4C15, ACTA2, VDAC3, INAFM1, APEH, SDHC, PLN, OSR2, DHRS7,
RRAGA, MFGE8, PALLD, CRYAB, SESN3, H4C14, FEZ1, DMPK, BOC, NR1D1, JUND, MCL1, GATD3, FMOD, NACA, KCNAB1, ENDOD1, TSPAN18

Study: PMC9314400
